Organism: Homo sapiens
Source: Harmonizome dataset Pathway Commons Protein-Protein Interactions
Set type: interacting protein
Association: protein-protein associations from low-throughput or high-throughput protein-protein interaction data
Measurement: association by data aggregation

Genes (37):
- A2M (alpha-2-macroglobulin)
- AR (androgen receptor)
- ATP2B4 (ATPase plasma membrane Ca2+ transporting 4)
- CCNH (cyclin H)
- CDK7 (cyclin dependent kinase 7)
- CTDP1 (CTD phosphatase 1)
- ERCC2 (ERCC excision repair 2, TFIIH core complex helicase subunit)
- ERCC3 (ERCC excision repair 3, TFIIH core complex helicase subunit)
- ERCC5 (ERCC excision repair 5, endonuclease)
- GTF2F1 (general transcription factor IIF subunit 1)
- GTF2F2 (general transcription factor IIF subunit 2)
- GTF2H1 (general transcription factor IIH subunit 1)
- GTF2H2 (general transcription factor IIH subunit 2)
- GTF2H4 (general transcription factor IIH subunit 4)
- GTF2H5 (general transcription factor IIH subunit 5)
- HEATR5A (HEAT repeat containing 5A)
- HNF4A (hepatocyte nuclear factor 4 alpha)
- MASP1 (MBL associated serine protease 1)
- MNAT1 (MNAT1 component of CDK activating kinase)
- NCBP1 (nuclear cap binding protein subunit 1)
- NCBP2 (nuclear cap binding protein subunit 2)
- POLR2A (RNA polymerase II subunit A)
- POLR2B (RNA polymerase II subunit B)
- POLR2C (RNA polymerase II subunit C)
- POLR2D (RNA polymerase II subunit D)
- POLR2E (RNA polymerase II, I and III subunit E)
- POLR2F (RNA polymerase II, I and III subunit F)
- POLR2G (RNA polymerase II subunit G)
- POLR2H (RNA polymerase II, I and III subunit H)
- POLR2I (RNA polymerase II subunit I)
- POLR2J (RNA polymerase II subunit J)
- POLR2K (RNA polymerase II, I and III subunit K)
- POLR2L (RNA polymerase II, I and III subunit L)
- RPA1 (replication protein A1)
- RPA2 (replication protein A2)
- RPA3 (replication protein A3)
- UBC (ubiquitin C)

Gene list: GTF2H3
general transcription factor IIH, polypeptide 3, 34kDa. This gene encodes a member of the TFB4 family. The encoded protein is a subunit of the core-TFIIH basal transcription factor and localizes to the nucleus. The encoded protein is involved in RNA transcription by RNA polymerase II and nucleotide excision repair and associates with the Cdk-activating kinase complex. Alternative splicing results in multiple transcript variants. A related pseudogene has been identified on chromosome 14. [provided by RefSeq, Dec 2012] (NCBI Entrez Gene Database, 2967)
Link: http://www.ncbi.nlm.nih.gov/gene/2967
